# docetaxel

Organism: Homo sapiens
Source: Harmonizome dataset GeneRIF Biological Term Annotations
Set type: biological term
Association: gene-biological term associations from literature-supported statements describing functions of genes
Measurement: association by literature curation

Genes (72):
ABCB1, ABCC1, ABCC10, ABCC2, AKT1, ANXA1, AR, BAX, BCL2, BCL2L1, BIRC5, BMI1, BRCA1, CALR, CCT5, CDKN1A, CHFR, CXCL8, CYP1B1, E2F3, EGFR, EIF3A, ERBB2, ERCC1, ESR1,
F2R, FOXM1, FOXO1, GJA1, GNRH1, GSTP1, HNF4A, ID1, IGFBP2, IL6, ILK, KDM3B, KDM5A, KIFC3, KRT18, MIR100, MIR200B, MIR34A, NANOG, NFE2L2, NFKB1, NME1, NR1I2, NR1I3, PAWR,
PGR, PIK3CA, PLK1, PRDX1, PYCARD, RASSF1, RELA, RGS3, RPN2, RUNX3, SLCO1A2, SLCO1B1, SLCO1B3, STMN1, TBXT, TUBB2B, TUBB3, TWIST1, UBE2Q2, XBP1, YKT6, ZEB1
